Organism: Sus scrofa
Source: Gene Ontology annotations
Aspect: biological process
Evidence codes: IEA electronic annotation

Genes annotated directly (1):
- HDAC6 (histone deacetylase 6): involved in, IEA

Further genes annotated to more specific terms (51):
- ADD1 (adducin 1)
- ADD2 (adducin 2)
- APC (APC regulator of WNT signaling pathway)
- APC2 (APC regulator of WNT signaling pathway 2)
- ARHGEF2 (Rho/Rac guanine nucleotide exchange factor 2)
- ATXN7 (ataxin 7)
- AVIL (advillin)
- BMERB1 (bMERB domain containing 1)
- CAPG (capping actin protein, gelsolin like)
- CAPZA1 (capping actin protein of muscle Z-line subunit alpha 1)
- CAPZA2 (capping actin protein of muscle Z-line subunit alpha 2)
- CAPZA3 (capping actin protein of muscle Z-line subunit alpha 3)
- CAPZB (capping actin protein of muscle Z-line subunit beta)
- CIB1 (calcium and integrin binding 1)
- CKAP2 (cytoskeleton associated protein 2)
- CLASP1 (cytoplasmic linker associated protein 1)
- CLASP2 (cytoplasmic linker associated protein 2)
- CLEC16A (C-type lectin domain containing 16A)
- EPS8 (EGFR pathway substrate 8, signaling adaptor)
- FLII (FLII actin remodeling protein)
- FRMD4B (FERM domain containing 4B)
- GAS2L1 (growth arrest specific 2 like 1)
- GSN (gelsolin)
- HDGFL3 (HDGF like 3)
- LIMA1 (LIM domain and actin binding 1)
- LMOD1 (leiomodin 1)
- LMOD2 (leiomodin 2)
- MAP2 (microtubule associated protein 2)
- MAP4 (microtubule associated protein 4)
- MAPT (microtubule associated protein tau)
- PHF23 (PHD finger protein 23)
- PLEKHH2 (pleckstrin homology, MyTH4 and FERM domain containing H2)
- SCAF4 (SR-related CTD associated factor 4)
- SCAF8 (SR-related CTD associated factor 8)
- SCIN (scinderin)
- SPTB (spectrin beta, erythrocytic)
- SPTBN1 (spectrin beta, non-erythrocytic 1)
- SPTBN2 (spectrin beta, non-erythrocytic 2)
- STMN2 (stathmin 2)
- SVIL (supervillin)
- TAOK1 (TAO kinase 1)
- TMEM39A (transmembrane protein 39A)
- TMOD1 (tropomodulin 1)
- TMOD2 (tropomodulin 2)
- TMOD3 (tropomodulin 3)
- TMOD4 (tropomodulin 4)
- TPX2 (TPX2 microtubule nucleation factor)
- TWF2 (twinfilin actin binding protein 2)
- UBQLN4 (ubiquilin 4)
- VIL1 (villin 1)
- VILL (villin like)

GO term: negative regulation of protein-containing complex disassembly
Any process that stops, prevents, or reduces the frequency, rate or extent of protein complex disassembly, the disaggregation of a protein complex into its constituent components.
Identifier: GO:0043242
Synonyms: down regulation of protein complex disassembly; down-regulation of protein complex disassembly; downregulation of protein complex disassembly
Parent terms: is a regulation of protein-containing complex disassembly; is a negative regulation of cellular component organization
Regulates: negatively regulates protein-containing complex disassembly
Child terms with annotated genes: negative regulation of termination of DNA-templated transcription (2); negative regulation of autophagosome maturation (4); negative regulation of protein depolymerization (45)
